Organism: Saccharomyces cerevisiae S288C
Source: Gene Ontology annotations
Aspect: biological process
Evidence codes: IBA biological aspect of ancestor; IEA electronic annotation

Genes annotated directly (1):
- TES1 (palmitoyl-CoA hydrolase): involved in, IEA; IBA

Further genes annotated to more specific terms (21):
- FAA1 (long-chain fatty acid-CoA ligase FAA1)
- SCS3
- ACS2 (acetate--CoA ligase ACS2)
- LAT1 (dihydrolipoyllysine-residue acetyltransferase)
- ERG12 (mevalonate kinase)
- CIT1 (citrate (Si)-synthase CIT1)
- ACC1 (acetyl-CoA carboxylase ACC1)
- HFA1 (acetyl-CoA carboxylase HFA1)
- PDB1 (pyruvate dehydrogenase (acetyl-transferring) subunit E1 beta)
- PDX1 (Pdx1p)
- LSC2 (succinate--CoA ligase (GDP-forming) subunit beta)
- FAA3 (long-chain fatty acid-CoA ligase FAA3)
- FAA4 (long-chain fatty acid-CoA ligase FAA4)
- LPD1 (dihydrolipoyl dehydrogenase)
- LSC1 (succinate--CoA ligase (GDP-forming) subunit alpha)
- ERG13 (hydroxymethylglutaryl-CoA synthase)
- ERG8 (phosphomevalonate kinase)
- ACS1 (acetate--CoA ligase 1)
- PDA1 (pyruvate dehydrogenase (acetyl-transferring) subunit E1 alpha)
- MVD1 (diphosphomevalonate decarboxylase MVD1)
- YFT2 (Yft2p)

GO term: acyl-CoA metabolic process
The chemical reactions and pathways involving acyl-CoA, any derivative of coenzyme A in which the sulfhydryl group is in thiolester linkage with an acyl group.
Identifier: GO:0006637
Synonyms: acyl-CoA metabolism
Parent terms: is a nucleoside phosphate metabolic process; is a sulfur compound metabolic process; is a purine-containing compound metabolic process
Child terms with annotated genes: acetyl-CoA metabolic process (13); succinyl-CoA metabolic process (2); fatty-acyl-CoA metabolic process (5); acyl-CoA biosynthetic process (9); malonyl-CoA metabolic process (2)
